UDP-xylose transmembrane transport
Mus musculus, Gene Ontology annotations

The directed movement of UDP-xylose into, out of or within a cell, or between cells, by means of some agent such as a transporter or pore. UDP-xylose is a substance composed of xylose in glycosidic linkage with uridine diphosphate.

Identifier: GO:0015790
Parent terms: is a pyrimidine nucleotide-sugar transmembrane transport
Aspect: biological process
Evidence codes: IEA electronic annotation; ISO sequence orthology

Genes annotated directly (1):
- Slc35b4 (solute carrier family 35, member B4): involved in, IEA; ISO
